# Favorable prognostic genes in Uterine Corpus Endometrial Carcinoma (TCGA)

Organism: Homo sapiens
Source: Human Protein Atlas

Genes (100):
- GRAMD4 (GRAM domain containing 4): (potential, p 8.62e-4)
- SPDEF (SAM pointed domain containing ETS transcription factor): (potential, p 1.60e-4)
- NXF1 (nuclear RNA export factor 1): (potential, p 4.52e-4)
- SLC12A2 (solute carrier family 12 member 2): (potential, p 2.68e-4)
- DOK7 (docking protein 7): (potential, p 5.11e-4)
- NOTUM (notum, palmitoleoyl-protein carboxylesterase): (potential, p 4.45e-4)
- NEIL2 (nei like DNA glycosylase 2): (potential, p 4.63e-4)
- ID3 (inhibitor of DNA binding 3): (potential, p 4.32e-4)
- LYRM1 (LYR motif containing 1): (potential, p 6.58e-5)
- KDM4B (lysine demethylase 4B): (potential, p 4.33e-5)
- HMG20B (high mobility group 20B): (potential, p 6.00e-4)
- G6PC3 (glucose-6-phosphatase catalytic subunit 3): (potential, p 8.66e-4)
- ANP32B (acidic nuclear phosphoprotein 32 family member B): (potential, p 7.53e-5)
- TSSC4 (tumor suppressing subtransferable candidate 4): (potential, p 3.35e-4)
- SLC52A3 (solute carrier family 52 member 3): (potential, p 9.70e-5)
- STXBP6 (syntaxin binding protein 6): (potential, p 5.68e-4)
- CIRBP (cold inducible RNA binding protein): (potential, p 1.08e-5)
- PLA2G4A (phospholipase A2 group IVA): (potential, p 8.08e-4)
- RILPL2 (Rab interacting lysosomal protein like 2): (potential, p 3.01e-4)
- C9orf152 (chromosome 9 open reading frame 152): (potential, p 1.91e-4)
- TCF25 (TCF25 ribosome quality control complex subunit): (potential, p 4.79e-4)
- TVP23A (trans-golgi network vesicle protein 23 homolog A): (potential, p 1.89e-4)
- ANAPC16 (anaphase promoting complex subunit 16): (potential, p 9.13e-5)
- NUDT18 (nudix hydrolase 18): (potential, p 8.61e-6)
- C12orf43 (chromosome 12 open reading frame 43): (potential, p 7.41e-4)
- HMGN1 (high mobility group nucleosome binding domain 1): (potential, p 1.30e-4)
- SCAMP4 (secretory carrier membrane protein 4): (potential, p 1.00e-4)
- CSRP1 (cysteine and glycine rich protein 1): (potential, p 4.20e-4)
- FKBPL (FKBP prolyl isomerase like): (potential, p 9.61e-4)
- CRTAP (cartilage associated protein): (potential, p 9.23e-4)
- RSL1D1 (ribosomal L1 domain containing 1): (potential, p 6.18e-4)
- CPT1B (carnitine palmitoyltransferase 1B): (potential, p 4.86e-5)
- ZNF446 (zinc finger protein 446): (potential, p 5.62e-4)
- VAMP2 (vesicle associated membrane protein 2): (potential, p 7.84e-5)
- RNFT2 (ring finger protein, transmembrane 2): (potential, p 7.35e-4)
- SNRNP35 (small nuclear ribonucleoprotein U11/U12 subunit 35): (potential, p 5.59e-4)
- DMAC1 (distal membrane arm assembly component 1): (potential, p 3.66e-4)
- MXD4 (MAX dimerization protein 4): (potential, p 6.66e-4)
- CERK (ceramide kinase): (potential, p 4.23e-4)
- MYDGF (myeloid derived growth factor): (potential, p 8.91e-4)
- WDR81 (WD repeat domain 81): (potential, p 7.54e-4)
- YJU2 (YJU2 splicing factor homolog): (potential, p 2.56e-4)
- VPS26B (VPS26 retromer complex component B): (potential, p 3.04e-4)
- ZNF219 (zinc finger protein 219): (potential, p 6.68e-5)
- GLTP (glycolipid transfer protein): (potential, p 3.55e-4)
- SIRAL2 (SIR2 antiphage like 2): (potential, p 8.05e-4)
- SYF2 (SYF2 pre-mRNA splicing factor): (potential, p 7.94e-4)
- C1QBP (complement C1q binding protein): (potential, p 2.66e-4)
- METTL17 (methyltransferase like 17): (potential, p 8.76e-4)
- WDR31 (WD repeat domain 31): (potential, p 6.22e-4)
- BAG1 (BAG cochaperone 1): (potential, p 2.05e-4)
- LRRC28 (leucine rich repeat containing 28): (potential, p 7.70e-4)
- NACA (nascent polypeptide associated complex subunit alpha): (potential, p 3.94e-4)
- MAOB (monoamine oxidase B): (potential, p 4.37e-4)
- MED18 (mediator complex subunit 18): (potential, p 5.63e-4)
- TPST2 (tyrosylprotein sulfotransferase 2): (potential, p 8.15e-4)
- COPZ1 (coat protein complex I subunit zeta 1): (potential, p 2.13e-4)
- JDP2 (Jun dimerization protein 2): (potential, p 8.35e-4)
- PWWP2B (PWWP domain containing 2B): (potential, p 6.46e-4)
- MRFAP1 (Morf4 family associated protein 1): (potential, p 5.48e-4)
- SELENON (selenoprotein N): (potential, p 7.44e-4)
- C9orf78 (chromosome 9 open reading frame 78): (potential, p 8.32e-4)
- MRPL54 (mitochondrial ribosomal protein L54): (potential, p 1.98e-4)
- SURF6 (surfeit 6): (potential, p 2.47e-5)
- DHRS7B (dehydrogenase/reductase 7B): (potential, p 2.64e-4)
- PHYHD1 (phytanoyl-CoA dioxygenase domain containing 1): (potential, p 7.75e-4)
- BCDIN3D (BCDIN3 domain containing RNA methyltransferase): (potential, p 5.77e-4)
- MOB3A (MOB kinase activator 3A): (potential, p 4.42e-4)
- GAD1 (glutamate decarboxylase 1): (potential, p 4.28e-4)
- GAR1 (GAR1 ribonucleoprotein): (potential, p 3.16e-4)
- GNA15 (G protein subunit alpha 15): (potential, p 6.25e-4)
- EID1 (EP300 interacting inhibitor of differentiation 1): (potential, p 6.25e-4)
- IFT140 (intraflagellar transport 140): (potential, p 1.72e-4)
- TCF3 (transcription factor 3): (potential, p 3.90e-4)
- ZNRF3 (zinc and ring finger 3): (potential, p 8.35e-4)
- DNMBP (dynamin binding protein): (potential, p 2.12e-4)
- TRABD (TraB domain containing): (potential, p 2.37e-4)
- WIF1 (Wnt inhibitory factor 1): (potential, p 6.01e-5)
- SLC1A4 (solute carrier family 1 member 4): (potential, p 1.90e-4)
- CABIN1 (calcineurin binding protein 1): (potential, p 7.72e-4)
- NLRX1 (NLR family member X1): (potential, p 2.90e-5)
- IDNK (IDNK gluconokinase): (potential, p 5.62e-4)
- ZNF785 (zinc finger protein 785): (potential, p 6.69e-4)
- CSK (C-terminal Src kinase): (potential, p 5.88e-4)
- DOLK (dolichol kinase): (potential, p 5.47e-5)
- EEF2 (eukaryotic translation elongation factor 2): (potential, p 3.75e-4)
- TMEM250 (transmembrane protein 250): (potential, p 1.62e-4)
- ACADS (acyl-CoA dehydrogenase short chain): (potential, p 4.58e-5)
- BABAM2 (BRISC and BRCA1 A complex member 2): (potential, p 2.44e-4)
- SH3GLB2 (SH3 domain containing GRB2 like, endophilin B2): (potential, p 3.00e-4)
- ALDH3A2 (aldehyde dehydrogenase 3 family member A2): (potential, p 2.59e-4)
- NOPCHAP1 (NOP protein chaperone 1): (potential, p 9.80e-4)
- RPAIN (RPA interacting protein): (potential, p 1.52e-5)
- EMX2 (empty spiracles homeobox 2): (potential, p 1.63e-4)
- COPE (coat protein complex I subunit epsilon): (potential, p 4.77e-4)
- APEX1 (apurinic/apyrimidinic endodeoxyribonuclease 1): (potential, p 4.23e-4)
- COX15 (cytochrome c oxidase assembly factor COX15): (potential, p 4.12e-4)
- GREB1 (growth regulating estrogen receptor binding 1): (potential, p 6.57e-4)
- ETFRF1 (electron transfer flavoprotein regulatory factor 1): (potential, p 7.74e-4)
- SPOUT1 (SPOUT domain containing methyltransferase 1): (potential, p 1.74e-4)
